SPAG5-AS1 (Homo sapiens): relations recorded in curated interaction databases

SPAG5-AS1 interacts with AGO2 (BioGRID) [PMID 31957155]; SPAG5 (BioGRID) [PMID 31957155]; USP14 (BioGRID) [PMID 31957155].